Organism: Homo sapiens
Source: miEAA, miRTarBase mature

microRNAs (40):
- hsa-let-7a-5p
- hsa-let-7e-5p
- hsa-let-7g-5p
- hsa-miR-106b-3p
- hsa-miR-1200
- hsa-miR-125b-5p
- hsa-miR-1470
- hsa-miR-186-5p
- hsa-miR-3074-5p
- hsa-miR-3124-3p
- hsa-miR-3136-5p
- hsa-miR-3140-5p
- hsa-miR-378a-5p
- hsa-miR-3973
- hsa-miR-421
- hsa-miR-423-3p
- hsa-miR-4311
- hsa-miR-4439
- hsa-miR-4501
- hsa-miR-4504
- hsa-miR-4667-3p
- hsa-miR-5003-5p
- hsa-miR-520g-3p
- hsa-miR-520h
- hsa-miR-539-5p
- hsa-miR-542-3p
- hsa-miR-548u
- hsa-miR-551b-5p
- hsa-miR-642a-3p
- hsa-miR-642b-3p
- hsa-miR-6507-3p
- hsa-miR-6795-3p
- hsa-miR-6826-3p
- hsa-miR-6887-3p
- hsa-miR-708-5p
- hsa-miR-7152-5p
- hsa-miR-7161-5p
- hsa-miR-8087
- hsa-miR-92a-3p
- hsa-miR-943

microRNA set: RANBP2
